Set: cilium assembly (GO:0060271)
Species: Caenorhabditis elegans
Database: WormEnrichr library GO Biological Process AutoRIF
Set type: genes linked to the term through PubMed papers that mention both

Genes (32):
- che-10 (Rootletin)
- che-11 (WD_REPEATS_REGION domain-containing protein)
- che-12 (Crescerin-like protein che-12)
- che-13 (Intraflagellar transport protein che-13)
- che-2 (WD_REPEATS_REGION domain-containing protein)
- che-3 (Cytoplasmic dynein 2 heavy chain 1)
- daf-10 (Intraflagellar transport protein 122 homolog)
- daf-19 (RFX-like transcription factor daf-19)
- daf-2 (Insulin-like receptor subunit beta;Protein kinase domain-containing protein;receptor protein-tyrosine kinase)
- dli-1 (Dynein light intermediate chain)
- dyf-1 (Tetratricopeptide repeat protein 30 homolog)
- dyf-11 (TRAF3-interacting protein 1)
- dyf-19 (Fas-binding factor 1 C-terminal domain-containing protein)
- F46C5.9 (WD_REPEATS_REGION domain-containing protein)
- fbf-1 (Fem-3 mRNA-binding factor 1)
- hal-3 (uncharacterized protein)
- ifta-2 (Intraflagellar transport associated protein 2)
- lov-1 (Location of vulva defective 1)
- mec-12 (Detyrosinated tubulin alpha-3 chain)
- osm-12 (BBSome complex member bbs-7)
- osm-5 (Intraflagellar transport protein 88 homolog)
- osm-6 (Intraflagellar transport protein 52 C-terminal domain-containing protein)
- sas-1 (C2 domain-containing protein)
- sas-4 (Spindle assembly abnormal protein 4)
- sas-5 (Spindle assembly abnormal protein 5)
- sas-6 (Spindle assembly abnormal protein 6)
- spd-2 (Spindle-defective protein 2)
- spd-5 (Spindle-defective protein 5)
- tba-5 (Tubulin alpha chain)
- tbb-4 (Tubulin beta-4 chain)
- xbx-1 (Cytoplasmic dynein 2 light intermediate chain 1)
- zyg-1 (putative serine/threonine-protein kinase zyg-1)
